Relations of Homo sapiens ARF3 in curated interaction databases, through Pathway Commons

ARF3 interacts with AGR2 (BioGRID) [PMID 30575818]; ANKHD1 (BioGRID) [PMID 35271311]; AP3B1 (BioGRID) [PMID 35844135]; AP3D1 (BioGRID) [PMID 35844135]; AP3S1 (BioGRID) [PMID 35844135]; AP4E1 (BioGRID) [PMID 35844135]; APBA1 (BioGRID) [PMID 12842896]; APBA2 (BioGRID) [PMID 12842896]; APBA3 (BioGRID) [PMID 12842896]; APP (IntAct) [PMID 32814053]; ARCN1 (BioGRID) [PMID 35844135]; ARF1 (BioGRID) [PMID 22939629, 35271311]; ARF4 (BioGRID) [PMID 33961781]; ARF5 (BioGRID) [PMID 33961781]; ARFGAP2 (BioGRID) [PMID 35844135]; ARFGAP3 (BioGRID) [PMID 35844135]; ARFIP1 (IntAct/BioGRID/HPRD) [PMID 9038142, 10413101, 22981988, 35844135]; ARFIP2 (IntAct/BioGRID/HPRD) [PMID 9038142, 9312003, 35844135]; ARHGAP21 (BioGRID) [PMID 35844135]; ATG9A (BioGRID) [PMID 34369648]; ATN1 (IntAct/BioGRID/HPRD) [PMID 16713569]; AURKB (BioGRID) [PMID 31586073]; BAG5 (BioGRID) [PMID 32850835]; BCL6 (BioGRID) [PMID 35008187]; BICD2 (BioGRID) [PMID 28718761].
ARF3 interacts with BSG (BioGRID) [PMID 28117675]; CDC73 (BioGRID) [PMID 27462432]; CIT (BioGRID) [PMID 31586073]; CLINT1 (BioGRID) [PMID 35844135]; CLN3 (BioGRID) [PMID 23464991]; CNR2 (IntAct/BioGRID) [PMID 31616248]; COPB1 (BioGRID) [PMID 35844135]; COPG2 (BioGRID) [PMID 35844135]; CTDSP2 (BioGRID) [PMID 35844135]; CXADR (BioGRID) [PMID 35844135]; DDRGK1 (BioGRID) [PMID 32807901]; DDX24 (BioGRID) [PMID 35864588]; DISC1 (IntAct) [PMID 29961565]; DSG2 (BioGRID) [PMID 35844135]; DVL2 (BioGRID) [PMID 36398662]; ELAVL1 (BioGRID) [PMID 19322201]; ESR1 (BioGRID) [PMID 23403292]; ESR2 (BioGRID) [PMID 29509190]; FAF2 (IntAct/BioGRID) [PMID 22119785]; FAM135A (BioGRID) [PMID 35844135]; FOLR1 (BioGRID) [PMID 34185411]; FOXA1 (BioGRID) [PMID 27926873]; FOXC1 (BioGRID) [PMID 34551306]; FSCN1 (BioGRID) [PMID 31298480]; GGA1 (BIND/BioGRID) [PMID 10749927, 11124697, 11950392, 12221117, 14690499, 35844135].
ARF3 interacts with GGA2 (BioGRID/HPRD) [PMID 10749927, 35844135]; GGA3 (BioGRID) [PMID 10749927, 12221117]; GOLGA5 (BioGRID) [PMID 35844135]; GOLGB1 (BioGRID) [PMID 35844135]; GORAB (BioGRID) [PMID 30631079]; GPRC5A (BioGRID) [PMID 35844135]; HDAC6 (BioGRID) [PMID 35676659]; HIF1A (BioGRID) [PMID 27320910]; HNRNPA1 (BioGRID) [PMID 25324306]; HNRNPH1 (BioGRID) [PMID 26760575]; HOOK2 (IntAct) [PMID 34882091]; HSPA1A (BioGRID) [PMID 32687490]; HSPA1B (BioGRID) [PMID 32687490]; HSPA7 (BioGRID) [PMID 32687490]; IGF2R (BioGRID) [PMID 35844135]; ITGA4 (BioGRID) [PMID 22623428]; KIAA0319L (BioGRID) [PMID 35844135]; KIF14 (BioGRID) [PMID 31586073]; KIF23 (BioGRID/HPRD) [PMID 10506747, 31586073]; KLF16 (IntAct/BioGRID) [PMID 35140242]; LAMTOR1 (BioGRID) [PMID 35844135]; LINC00632 (BioGRID) [PMID 36527092]; LNX1 (IntAct/BioGRID) [PMID 32296183]; LOXL2 (IntAct) [PMID 31911079]; LRRK2 (IntAct) [PMID 31046837].
ARF3 interacts with MAPK13 (IntAct) [PMID 19135240]; MAPT (IntAct/BioGRID) [PMID 29382714, 35063084]; MMS19 (BioGRID) [PMID 22678362]; MYC (BioGRID) [PMID 35013218, 36424410]; NBEA (BioGRID) [PMID 35844135]; NINL (BioGRID) [PMID 26485645]; NR2C2 (BioGRID) [PMID 30463901]; NUPR1 (BioGRID) [PMID 32780723]; OCLN (BioGRID) [PMID 35844135]; OCRL (BioGRID) [PMID 35844135]; OVOL2 (BioGRID) [PMID 35896951]; PC (BioGRID) [PMID 35844135]; PDXDC1 (BioGRID) [PMID 35844135]; PHB1 (BioGRID) [PMID 27025967]; PICK1 (BIND/HPRD) [PMID 10623590]; PLEKHA4 (BioGRID) [PMID 31091453]; PRKN (BioGRID) [PMID 32929329, 35509820]; RABL6 (BioGRID) [PMID 35844135]; RAI1 (BioGRID) [PMID 35271311]; RICTOR (BioGRID) [PMID 35973513]; RIGI (BioGRID) [PMID 32513696]; SCAMP1 (BioGRID) [PMID 35844135]; SCYL1 (BioGRID) [PMID 30631079]; SETX (BioGRID) [PMID 35844135]; SIRT7 (BioGRID) [PMID 22586326].
ARF3 interacts with SLC2A4 (BioGRID/HPRD) [PMID 16396496]; SMAP1 (BioGRID) [PMID 35844135]; SMAP2 (BioGRID) [PMID 35844135]; SNX1 (BioGRID) [PMID 35844135]; SNX3 (BioGRID) [PMID 35844135]; SOX2 (BioGRID) [PMID 21280222]; SPRTN (BioGRID) [PMID 33567341]; SUMO2 (BioGRID) [PMID 32786267]; TAGLN (IntAct) [PMID 32774160]; TBC1D22B (BioGRID) [PMID 35844135]; TFDP1 (IntAct/BioGRID) [PMID 27705803]; TJP2 (BioGRID) [PMID 35844135]; TMEM263 (BioGRID) [PMID 35844135]; TRIM25 (BioGRID) [PMID 29117863]; TRIM67 (BioGRID) [PMID 36215168]; TRIP11 (BioGRID) [PMID 35844135]; UBE2M (BioGRID) [PMID 28581483]; UFL1 (BioGRID) [PMID 32807901]; WDR7 (BioGRID) [PMID 35844135]; ZRANB1 (BioGRID) [PMID 35944360].